Organism: Homo sapiens
Source: Harmonizome dataset GAD Gene-Disease Associations
Set type: disease
Association: gene-disease associations curated from genetic association studies
Measurement: genetic association by data aggregation from genome-wide association and other genetic association studies

Genes (14):
- SPR (sepiapterin reductase)
- APOE (apolipoprotein E)
- TOR1A (torsin family 1 member A)
- PTS (6-pyruvoyltetrahydropterin synthase)
- GABRB3 (gamma-aminobutyric acid type A receptor subunit beta3)
- GCH1 (GTP cyclohydrolase 1)
- THAP1 (THAP domain containing 1)
- TOR1B (torsin family 1 member B)
- TH (tyrosine hydroxylase)
- PCBD1 (pterin-4 alpha-carbinolamine dehydratase 1)
- PRKN (parkin RBR E3 ubiquitin protein ligase)
- GABRA1 (gamma-aminobutyric acid type A receptor subunit alpha1)
- QDPR (quinoid dihydropteridine reductase)
- GABRG2 (gamma-aminobutyric acid type A receptor subunit gamma2)

Gene list: dystonic disorders
